# posterior lateral line ganglion

Organism: Danio rerio
Source: FishEnrichr library Phenotype GeneRIF Predicted zscore
Set type: genes predicted for the term from their co-expression with genes already linked to it

Genes (76):
- aldh8a1 (aldehyde dehydrogenase 8 family, member A1)
- appa (amyloid beta precursor protein a)
- atp6v1aa (ATPase H+ transporting V1 subunit Aa)
- bhlhe22 (basic helix-loop-helix family, member e22)
- cacna1aa (calcium voltage-gated channel subunit alpha1 Aa)
- cacna1ab (calcium voltage-gated channel subunit alpha1 Ab)
- cacng2a (calcium voltage-gated channel auxiliary subunit gamma 2a)
- cebp1 (CCAAT/enhancer binding protein (C/EBP) 1)
- cebpa (CCAAT enhancer binding protein alpha)
- dlx1a (distal-less homeobox 1a)
- dlx2a (distal-less homeobox 2a)
- dlx5a (distal-less homeobox 5a)
- dlx6a (distal-less homeobox 6a)
- dpysl3 (dihydropyrimidinase like 3)
- ebf3a (EBF transcription factor 3a)
- elocb (elongin C paralog b)
- eno2 (enolase 2)
- evx2 (even-skipped homeobox 2)
- fgfr2 (fibroblast growth factor receptor 2)
- flot2a (flotillin 2a)
- foxc1b (forkhead box C1b)
- gap43 (growth associated protein 43)
- gbx2 (gastrulation brain homeobox 2)
- grem2b (gremlin 2, DAN family BMP antagonist b)
- hand2 (heart and neural crest derivatives expressed 2)
- hapln1a (hyaluronan and proteoglycan link protein 1a)
- hmx1 (H6 family homeobox 1)
- irx1a (iroquois homeobox 1a)
- isl1a (ISL LIM homeobox 1a)
- isl2a (ISL LIM homeobox 2a)
- lmo4b (LIM domain only 4b)
- LOC101883726
- mab21l1 (mab-21-like 1)
- meis1b (Meis homeobox 1 b)
- mpx (myeloid-specific peroxidase)
- ndrg4 (NDRG family member 4)
- npsn (nephrosin)
- nr2f1a (nuclear receptor subfamily 2, group F, member 1a)
- nr2f1b (nuclear receptor subfamily 2, group F, member 1b)
- nr2f2 (nuclear receptor subfamily 2, group F, member 2)
- nxph1 (neurexophilin 1)
- opn1sw2 (opsin 1 (cone pigments), short-wave-sensitive 2)
- opn4.1 (opsin 4.1)
- otpa (orthopedia homeobox a)
- otpb (orthopedia homeobox b)
- otx2b (orthodenticle homeobox 2b)
- pax6a (paired box 6a)
- pax6b (paired box 6b)
- pax9 (paired box 9)
- pcdh18b (protocadherin 18b)
- pou3f2b (POU class 3 homeobox 2b)
- prnpa (prion protein a (Kanno blood group))
- ptmab (prothymosin alpha b)
- rac2 (Rac family small GTPase 2)
- robo2 (roundabout, axon guidance receptor, homolog 2 (Drosophila))
- satb2 (SATB homeobox 2)
- scinlb (scinderin like b)
- selp (selectin P)
- shox (shox homeobox)
- six3b (SIX homeobox 3b)
- six6b (SIX homeobox 6b)
- six7 (SIX homeobox 7)
- slc17a7a (solute carrier family 17 member 7a)
- slc6a5 (solute carrier family 6 member 5)
- sox5 (SRY-box transcription factor 5)
- spi1b (Spi-1 proto-oncogene b)
- tbx2a (T-box transcription factor 2a)
- tbx2b (T-box transcription factor 2b)
- tet3 (tet methylcytosine dioxygenase 3)
- tfap2a (transcription factor AP-2 alpha)
- tmsb4x (thymosin beta 4 X-linked)
- tox (thymocyte selection-associated high mobility group box)
- vsx1 (visual system homeobox 1 homolog, chx10-like)
- wasb (WASP actin nucleation promoting factor b)
- zic1 (zic family member 1 (odd-paired homolog, Drosophila))
- zic2a (zic family member 2 (odd-paired homolog, Drosophila), a)
